# multicellular organismal-level iron ion homeostasis

Organism: Homo sapiens
Source: Gene Ontology annotations
Aspect: biological process
Evidence codes: IBA biological aspect of ancestor; IDA direct assay; IEA electronic annotation; IGI genetic interaction; IMP mutant phenotype; ISS sequence or structural similarity

A chemical homeostatic process involved in the maintenance of a steady state level of iron within extracellular body fluids, such as blood, xylem or phloem, of a multicellular organism. This is distinct from maintenance of cellular homeostasis, which occurs within a cell.

Genes annotated directly (16):
- BMP6 (bone morphogenetic protein 6): involved in, IMP PMID:26582087; IMP PMID:28335084; IMP PMID:32464486; ISS; 1 more
- CYBRD1 (cytochrome b reductase 1): involved in, IDA PMID:30272000
- HAMP (hepcidin antimicrobial peptide): involved in, IMP PMID:12469120; IBA
- HEPH (hephaestin): involved in, ISS; IEA
- HFE (homeostatic iron regulator): involved in, IMP PMID:21173098
- HJV (hemojuvelin BMP co-receptor): acts upstream of or within, IDA PMID:16075058; IGI with NEO1 PMID:16075058
- HMOX1 (heme oxygenase 1): involved in, IMP PMID:9884342
- NEO1 (neogenin 1): acts upstream of or within, IGI with HJV PMID:16075058
- PICALM (phosphatidylinositol binding clathrin assembly protein): involved in, IMP PMID:22952941
- SLC11A1 (solute carrier family 11 member 1): involved in, ISS
- SLC11A2 (solute carrier family 11 member 2): involved in, IMP PMID:15459009
- SLC40A1 (solute carrier family 40 member 1): involved in, ISS
- TF (transferrin): involved in, IMP PMID:11113131
- TFR2 (transferrin receptor 2): involved in, IMP PMID:21173098; IEA
- TFRC (transferrin receptor): involved in, IDA PMID:26642240; IEA
- TMPRSS6 (transmembrane serine protease 6): involved in, IMP PMID:18408718; IEA

Identifier: GO:0060586
Synonyms: multicellular organismal iron ion homeostasis
Parent terms: is a monoatomic cation homeostasis; is a inorganic ion homeostasis; is a multicellular organismal-level chemical homeostasis
